pointed tail tip male
Caenorhabditis elegans, WormBase phenotype annotations

Male tails fail to undergo tip retraction thereby forming a 'leptoderan' or 'pointed' adult tail.

Identifier: WBPhenotype:0001431
Synonyms: male tail spike
Parent terms: is a male tail morphology variant

Genes whose perturbation gives this phenotype (8):
- dmd-3 (Doublesex- and mab-3-related transcription factor dmd-3): (allele) WBPaper00031953; (RNAi) WBPaper00031953
- let-7 (ncRNA): (allele) WBPaper00027716
- lin-41 (Protein lin-41): (allele) WBPaper00027716
- lin-44 (Abnormal cell lineage protein 44): (allele) WBPaper00031953
- mab-3 (Protein male abnormal 3): (allele) WBPaper00031953
- oac-48 (Acyl_transf_3 domain-containing protein): (allele) WBPaper00005188
- T23G4.128: (allele) WBPaper00005188
- tlp-1 (Zinc finger protein tlp-1): (allele) WBPaper00005188
